Organism: Homo sapiens
Source: miEAA, GO Annotations indirect mature

microRNAs (5):
hsa-miR-125a-5p, hsa-miR-125b-5p, hsa-miR-218-5p, hsa-miR-30c-5p, hsa-miR-34a-5p

microRNA set: fatty acid primary amide biosynthetic process (GO:0062112)
